Organism: Sus scrofa
Source: Gene Ontology annotations
Aspect: biological process
Evidence codes: IEA electronic annotation

Genes annotated directly (2):
- PNPT1 (polyribonucleotide nucleotidyltransferase 1): involved in, IEA
- ZSWIM8 (zinc finger SWIM-type containing 8): involved in, IEA

GO term: positive regulation of miRNA catabolic process
Any process that activates or increases the frequency, rate or extent of miRNA catabolic process.
Identifier: GO:2000627
Synonyms: positive regulation of microRNA catabolic process
Parent terms: is a positive regulation of catabolic process; is a regulation of miRNA catabolic process; is a positive regulation of miRNA metabolic process
Regulates: positively regulates miRNA catabolic process
